Relations of Homo sapiens TNIP2 in curated interaction databases, through Pathway Commons (part 2 of 2)

TNIP2 interacts with NUP62 (BioGRID) [PMID 27609421]; NUP93 (BioGRID) [PMID 27609421]; OAT (BioGRID) [PMID 27609421]; OBI1 (BioGRID) [PMID 27609421]; OSBPL1A (BioGRID) [PMID 27609421]; OSTC (BioGRID) [PMID 27609421]; OTUD5 (BioGRID) [PMID 27609421]; OTUD7B (IntAct/BioGRID) [PMID 18029035, 30561431]; P4HA1 (BioGRID) [PMID 27609421]; P4HB (BioGRID) [PMID 27609421]; PABPC1 (BioGRID) [PMID 27609421]; PABPC4 (BioGRID) [PMID 27609421]; PABPC5 (BioGRID) [PMID 27609421]; PAK1IP1 (BioGRID) [PMID 27609421]; PALS1 (IntAct/BioGRID) [PMID 27609421, 30561431]; PAPOLA (HPRD) [PMID 14743216]; PAPSS1 (BioGRID) [PMID 27609421]; PARP2 (BioGRID) [PMID 27609421]; PATJ (BioGRID) [PMID 27609421]; PAXBP1 (BioGRID) [PMID 27609421]; PAXIP1 (BioGRID) [PMID 27609421]; PBX3 (BioGRID) [PMID 27609421]; PCBD1 (BioGRID) [PMID 27609421]; PCDH10 (BioGRID) [PMID 27609421]; PCNA (BioGRID) [PMID 27609421].
TNIP2 interacts with PDCD6 (BioGRID) [PMID 27609421]; PDCD6IP (BioGRID) [PMID 21988832, 27609421]; PDHB (BioGRID) [PMID 27609421]; PDIA5 (BioGRID) [PMID 27609421]; PDK3 (BioGRID) [PMID 27609421]; PDS5B (BioGRID) [PMID 27609421]; PDZK1IP1 (BioGRID) [PMID 27609421]; PEF1 (BioGRID) [PMID 27609421]; PFDN2 (BioGRID) [PMID 27609421]; PFDN4 (BioGRID) [PMID 27609421]; PFN1 (BioGRID) [PMID 27609421]; PGAM1 (BioGRID) [PMID 27609421]; PGAM5 (BioGRID) [PMID 27609421]; PHB1 (BioGRID) [PMID 27609421]; PHB2 (BioGRID) [PMID 27609421]; PHF14 (BioGRID) [PMID 27609421]; PHF2 (BioGRID) [PMID 27609421]; PIGW (BioGRID) [PMID 27609421]; PIN1 (BioGRID) [PMID 27609421]; PIP (BioGRID) [PMID 27609421]; PJA1 (BioGRID) [PMID 27609421]; PJA2 (BioGRID) [PMID 27609421]; PKM (BioGRID) [PMID 27609421]; PKP4 (BioGRID) [PMID 27609421]; PLCL2 (BioGRID) [PMID 27609421].
TNIP2 interacts with PLEKHA2 (BioGRID) [PMID 27609421]; PLEKHA5 (BioGRID) [PMID 27609421]; PLOD3 (BioGRID) [PMID 27609421]; PNISR (BioGRID) [PMID 27609421]; PNN (BioGRID) [PMID 27609421]; PNP (BioGRID) [PMID 27609421]; POLR2A (BioGRID) [PMID 27609421]; POLR2B (BioGRID) [PMID 27609421]; POLR2C (BioGRID) [PMID 27609421]; POLR2D (BioGRID) [PMID 27609421]; POLR2F (BioGRID) [PMID 27609421]; POLR2H (BioGRID) [PMID 27609421]; POLR2J (BioGRID) [PMID 27609421]; PPA1 (BioGRID) [PMID 27609421]; PPARG (BioGRID) [PMID 27609421]; PPFIA1 (BioGRID) [PMID 27609421]; PPIA (BioGRID) [PMID 27609421]; PPIB (BioGRID) [PMID 27609421]; PPP1CA (BioGRID) [PMID 27609421]; PPP1CB (BioGRID) [PMID 27609421]; PPP1CC (BioGRID) [PMID 27609421]; PPP1R12A (BioGRID) [PMID 27609421]; PPP1R13L (BioGRID) [PMID 27609421]; PPP1R26 (BioGRID) [PMID 27609421]; PPP1R7 (BioGRID) [PMID 27609421].
TNIP2 interacts with PPP5C (BioGRID) [PMID 27609421]; PRDX3 (BioGRID) [PMID 27609421]; PRDX4 (BioGRID) [PMID 27609421]; PRELID1 (BioGRID) [PMID 27609421]; PRMT1 (BioGRID) [PMID 27609421]; PRPF19 (BioGRID) [PMID 27609421]; PRPF8 (BioGRID) [PMID 27609421]; PRPSAP2 (BioGRID) [PMID 27609421]; PRRC2A (IntAct/BioGRID) [PMID 27609421, 30561431]; PSMA4 (BioGRID) [PMID 27609421]; PSMA5 (BioGRID) [PMID 27609421]; PSMA6 (BioGRID) [PMID 27609421]; PSMA7 (BioGRID) [PMID 27609421]; PSMB1 (BioGRID) [PMID 27609421]; PSMB2 (BioGRID) [PMID 27609421]; PSMB4 (BioGRID) [PMID 27609421]; PSMC1 (BioGRID) [PMID 27609421]; PSMC2 (BioGRID) [PMID 27609421]; PSMC3 (BioGRID) [PMID 27609421]; PSMC4 (BioGRID) [PMID 27609421]; PSMC5 (BioGRID) [PMID 27609421]; PSMC6 (BioGRID) [PMID 27609421]; PSMD11 (BioGRID) [PMID 27609421]; PSMD4 (BioGRID) [PMID 27609421]; PSMD6 (BioGRID) [PMID 27609421].
TNIP2 interacts with PSMD9 (IntAct/BioGRID) [PMID 21988832]; PSMG4 (BioGRID) [PMID 27609421]; PSPC1 (BioGRID) [PMID 27609421]; PTBP2 (IntAct/BioGRID) [PMID 30561431]; PTGES3 (BioGRID) [PMID 27609421]; PTPN13 (BioGRID) [PMID 27609421]; PTPRA (BioGRID) [PMID 27609421]; PTX3 (IntAct) [PMID 30561431]; PUM1 (BioGRID) [PMID 27609421]; PUM2 (BioGRID) [PMID 27609421]; PURA (BioGRID) [PMID 27609421]; PYCR1 (BioGRID) [PMID 27609421]; PYCR2 (BioGRID) [PMID 27609421]; QTRT2 (BioGRID) [PMID 27609421]; RAB11FIP4 (IntAct/BioGRID) [PMID 28514442, 33961781]; RAB3IP (BioGRID) [PMID 27609421]; RABGEF1 (BioGRID) [PMID 27609421]; RACK1 (BioGRID) [PMID 27609421]; RALGDS (BioGRID) [PMID 27609421]; RANBP2 (BioGRID) [PMID 27609421]; RANGAP1 (BioGRID) [PMID 27609421]; RBBP6 (BioGRID) [PMID 27609421]; RBBP7 (BioGRID) [PMID 27609421]; RBCK1 (IntAct/BioGRID) [PMID 30561431]; RBM14 (BioGRID) [PMID 27609421].
TNIP2 interacts with RBM15 (BioGRID) [PMID 27609421]; RBM22 (BioGRID) [PMID 27609421]; RBM38 (BioGRID) [PMID 27609421]; RBM4 (IntAct/BioGRID) [PMID 30561431]; RBM8A (BioGRID) [PMID 27609421]; RBMX (BioGRID) [PMID 27609421]; RBX1 (BioGRID) [PMID 27609421]; RCC1 (BioGRID) [PMID 27609421]; RCHY1 (BioGRID) [PMID 27609421]; RCN2 (BioGRID) [PMID 27609421]; REEP5 (BioGRID) [PMID 27609421]; REL (IntAct/DIP/BioGRID/HPRD) [PMID 14743216, 26186194, 27609421, 28514442, 33961781]; RELA (IntAct/DIP/BioGRID/HPRD) [PMID 14743216, 27609421, 29084252]; RELB (IntAct/BioGRID/HPRD) [PMID 14743216, 28514442, 33961781]; REV3L (BioGRID) [PMID 27609421]; RFWD3 (BioGRID) [PMID 27609421]; RIGI (BioGRID) [PMID 32513696]; RIMKLB (BioGRID) [PMID 27609421]; RIPK1 (IntAct/BioGRID) [PMID 30561431]; RNF113A (BioGRID) [PMID 27609421]; RNPS1 (BioGRID) [PMID 27609421]; RPA3 (BioGRID) [PMID 27609421]; RPAP2 (BioGRID) [PMID 27609421]; RPL10A (BioGRID) [PMID 27609421]; RPL12 (BioGRID) [PMID 27609421].
TNIP2 interacts with RPL13A (BioGRID) [PMID 27609421]; RPL19 (BioGRID) [PMID 27609421]; RPL22L1 (BioGRID) [PMID 27609421]; RPL23 (BioGRID) [PMID 27609421]; RPL30 (HPRD) [PMID 14743216]; RPL31 (BioGRID) [PMID 27609421]; RPL35A (BioGRID) [PMID 27609421]; RPL6 (HPRD) [PMID 14743216]; RPLP1 (BioGRID) [PMID 27609421]; RPLP2 (BioGRID) [PMID 27609421]; RPN1 (BioGRID) [PMID 27609421]; RPP38 (BioGRID) [PMID 27609421]; RPS11 (BioGRID) [PMID 27609421]; RPS12 (BioGRID) [PMID 27609421]; RPS13 (HPRD) [PMID 14743216]; RPS14 (BioGRID) [PMID 27609421]; RPS15 (BioGRID) [PMID 27609421]; RPS19 (BioGRID) [PMID 27609421]; RPS24 (BioGRID) [PMID 27609421]; RPS25 (BioGRID) [PMID 27609421]; RPS26 (BioGRID) [PMID 27609421]; RPS27 (BioGRID) [PMID 27609421]; RPS8 (BioGRID) [PMID 27609421]; RPSA (BioGRID) [PMID 27609421]; RSRP1 (BioGRID) [PMID 27609421].
TNIP2 interacts with RTCB (BioGRID) [PMID 27609421]; RTL8A (BioGRID) [PMID 27609421]; RTRAF (BioGRID) [PMID 27609421]; RUNX1 (BioGRID) [PMID 27609421]; RUVBL1 (BioGRID) [PMID 27609421]; RUVBL2 (BioGRID) [PMID 27609421]; S100A11 (BioGRID) [PMID 27609421]; SAMHD1 (BioGRID) [PMID 27609421]; SAP18 (BioGRID) [PMID 27609421]; SAP30 (BioGRID) [PMID 27609421]; SAP30L (BioGRID) [PMID 27609421]; SARNP (BioGRID) [PMID 27609421]; SART3 (BioGRID) [PMID 27609421]; SASS6 (IntAct/BioGRID) [PMID 30561431]; SBDS (BioGRID) [PMID 27609421]; SBDSP1 (BioGRID) [PMID 27609421]; SCAF4 (BioGRID) [PMID 27609421]; SCAPER (BioGRID) [PMID 27609421]; SDAD1 (BioGRID) [PMID 27609421]; SDC2 (BioGRID) [PMID 27609421]; SDCBP (BioGRID) [PMID 27609421]; SDHA (BioGRID) [PMID 27609421]; SDHB (BioGRID) [PMID 27609421]; SEC13 (BioGRID) [PMID 27609421]; SEC16A (BioGRID) [PMID 27609421].
TNIP2 interacts with SEC23A (BioGRID) [PMID 27609421]; SEC23B (BioGRID) [PMID 27609421]; SEC24B (BioGRID) [PMID 27609421]; SELENOF (BioGRID) [PMID 27609421]; SELENOK (BioGRID) [PMID 27609421]; SERF2 (BioGRID) [PMID 27609421]; SERPINE2 (BioGRID) [PMID 27609421]; SERTAD4-AS1 (BioGRID) [PMID 27609421]; SET (BioGRID) [PMID 27609421]; SETD1A (BioGRID) [PMID 27609421]; SF3B4 (BioGRID) [PMID 27609421]; SF3B6 (BioGRID) [PMID 27609421]; SFPQ (BioGRID) [PMID 27609421]; SFSWAP (BioGRID) [PMID 27609421]; SH3KBP1 (BioGRID) [PMID 27609421]; SHANK3 (IntAct/BioGRID) [PMID 21653829]; SHARPIN (IntAct/BioGRID) [PMID 30561431]; SIPA1L1 (BioGRID) [PMID 27609421]; SIPA1L3 (BioGRID) [PMID 27609421]; SKA1 (IntAct/BioGRID) [PMID 27609421, 30561431]; SKIC8 (BioGRID) [PMID 27609421]; SKP1 (BioGRID) [PMID 27609421]; SLC17A5 (BioGRID) [PMID 27609421]; SLC25A22 (BioGRID) [PMID 27609421]; SLC25A5 (BioGRID) [PMID 27609421].
TNIP2 interacts with SLC25A6 (BioGRID) [PMID 27609421]; SLC38A2 (BioGRID) [PMID 27609421]; SLIRP (BioGRID) [PMID 27609421]; SMAD7 (BioGRID) [PMID 27609421]; SMARCC1 (BioGRID) [PMID 27609421]; SMARCD1 (BIND/IntAct/BioGRID/HPRD) [PMID 12753905]; SMCHD1 (BioGRID) [PMID 27609421]; SMIM13 (BioGRID) [PMID 27609421]; SMIM26 (BioGRID) [PMID 27609421]; SMIM8 (BioGRID) [PMID 27609421]; SMN1 (BioGRID) [PMID 27609421]; SMN2 (BioGRID) [PMID 27609421]; SMNDC1 (BioGRID) [PMID 27609421]; SMOC1 (IntAct/BioGRID) [PMID 30561431]; SMU1 (BioGRID) [PMID 27609421]; SMURF1 (BioGRID) [PMID 20804422]; SNAP29 (BioGRID) [PMID 27609421]; SNHG6 (BioGRID) [PMID 27609421]; SNORA32 (BioGRID) [PMID 27609421]; SNORA4 (BioGRID) [PMID 27609421]; SNORA63 (BioGRID) [PMID 27609421]; SNORD2 (BioGRID) [PMID 27609421]; SNORD22 (BioGRID) [PMID 27609421]; SNORD25 (BioGRID) [PMID 27609421]; SNORD26 (BioGRID) [PMID 27609421].
TNIP2 interacts with SNORD27 (BioGRID) [PMID 27609421]; SNORD28 (BioGRID) [PMID 27609421]; SNORD29 (BioGRID) [PMID 27609421]; SNORD30 (BioGRID) [PMID 27609421]; SNORD31 (BioGRID) [PMID 27609421]; SNORD5 (BioGRID) [PMID 27609421]; SNORD6 (BioGRID) [PMID 27609421]; SNORD75 (BioGRID) [PMID 27609421]; SNORD76 (BioGRID) [PMID 27609421]; SNORD87 (BioGRID) [PMID 27609421]; SNRNP25 (BioGRID) [PMID 27609421]; SNRNP70 (BioGRID) [PMID 27609421]; SNRPA (BioGRID) [PMID 27609421]; SNRPC (BioGRID) [PMID 27609421]; SNRPF (BioGRID) [PMID 27609421]; SNW1 (BioGRID) [PMID 27609421]; SOD1 (BioGRID) [PMID 27609421]; SPAG9 (BioGRID) [PMID 27609421]; SPATA2L (IntAct/BioGRID) [PMID 30561431]; SPTAN1 (BioGRID) [PMID 27609421]; SPTBN1 (BioGRID) [PMID 27609421]; SPTLC1 (BioGRID) [PMID 27609421]; SRPK2 (IntAct/BioGRID) [PMID 23602568]; SRRM1 (BioGRID) [PMID 27609421]; SRRM2 (BioGRID) [PMID 27609421].
TNIP2 interacts with SRRT (BioGRID) [PMID 27609421]; SRSF1 (BioGRID) [PMID 27609421]; SRSF2 (BioGRID) [PMID 27609421]; SRSF3 (BioGRID) [PMID 27609421]; SRSF4 (BioGRID) [PMID 27609421]; SRSF5 (BioGRID) [PMID 27609421]; SRSF6 (BioGRID) [PMID 27609421]; SRSF7 (BioGRID) [PMID 27609421]; SRSF9 (BioGRID) [PMID 27609421]; SSBP3 (BioGRID) [PMID 27609421]; SSR1 (BioGRID) [PMID 27609421]; STIP1 (BioGRID) [PMID 27609421]; STK10 (BioGRID) [PMID 27609421]; STK11 (IntAct/BioGRID/HPRD) [PMID 12595760, 12753905, 27609421]; STK11IP (BioGRID) [PMID 27609421]; STMN1 (BioGRID) [PMID 27609421]; STRAP (BioGRID) [PMID 27609421]; STRN4 (BioGRID) [PMID 27609421]; STUB1 (BioGRID) [PMID 27609421]; STX18 (BioGRID) [PMID 27609421]; STX1A (BioGRID) [PMID 27609421]; STXBP4 (BioGRID) [PMID 27609421]; SUB1 (BioGRID) [PMID 27609421]; SUGP2 (BioGRID) [PMID 27609421]; SULF2 (BioGRID) [PMID 27609421].
TNIP2 interacts with SUPT16H (BioGRID) [PMID 27609421]; SUPT5H (BioGRID) [PMID 27609421]; SYMPK (BioGRID) [PMID 27609421]; SYNCRIP (BioGRID) [PMID 27609421]; TADA2B (BioGRID) [PMID 27609421]; TADA3 (BioGRID) [PMID 27609421]; TAF10 (BioGRID) [PMID 27609421]; TAF5L (BioGRID) [PMID 27609421]; TAGLN2 (BioGRID) [PMID 27609421]; TANK (IntAct/BioGRID) [PMID 27609421, 30561431, 33961781]; TBC1D14 (BioGRID) [PMID 27609421]; TBC1D22B (BioGRID) [PMID 27609421]; TBC1D7 (BioGRID) [PMID 27609421]; TBC1D9 (BioGRID) [PMID 27609421]; TBCA (BioGRID) [PMID 27609421]; TBK1 (IntAct/BioGRID) [PMID 27609421, 30561431]; TCEAL2 (BioGRID) [PMID 27609421]; TCP1 (BioGRID) [PMID 27609421]; TECR (BioGRID) [PMID 27609421]; TEDC1 (IntAct/BioGRID) [PMID 30561431]; TEK (BioGRID/HPRD) [PMID 12609966]; TELO2 (IntAct/BioGRID) [PMID 30561431]; TENM3 (IntAct/BioGRID) [PMID 30561431]; TEX14 (IntAct/BioGRID) [PMID 32707033]; TFDP1 (BioGRID) [PMID 27609421].
TNIP2 interacts with TFG (BioGRID) [PMID 27609421]; TFIP11 (BioGRID) [PMID 27609421]; THRAP3 (BioGRID) [PMID 27609421]; TIMM13 (BioGRID) [PMID 27609421]; TIMM8A (BioGRID) [PMID 27609421]; TIMM8B (BioGRID) [PMID 27609421]; TLE1 (BioGRID) [PMID 27609421]; TLE4 (BioGRID) [PMID 27609421]; TLNRD1 (BioGRID) [PMID 27609421]; TMA7 (BioGRID) [PMID 27609421]; TMEM178B (IntAct/BioGRID) [PMID 30561431]; TMEM209 (BioGRID) [PMID 27609421]; TMEM263 (BioGRID) [PMID 27609421]; TNF (IntAct/BioGRID) [PMID 27307491, 27545878, 30561431]; TNFAIP3 (IntAct/BioGRID/HPRD) [PMID 11389905, 11390377, 15169888, 18029035, 21266526, 30561431]; TNFRSF1A (IntAct/BioGRID) [PMID 30420664, 30561431]; TNIP1 (IntAct/BioGRID/HPRD) [PMID 14743216, 30561431]; TNRC6A (IntAct/BioGRID) [PMID 30561431]; TNRC6B (IntAct/BioGRID) [PMID 27609421, 30561431]; TOM1 (BioGRID) [PMID 27609421]; TPD52L1 (BioGRID) [PMID 27609421]; TPR (BioGRID) [PMID 27609421]; TRA2A (BioGRID) [PMID 27609421]; TRA2B (BioGRID) [PMID 27609421]; TRAF2 (IntAct/BioGRID) [PMID 27609421, 30561431].
TNIP2 interacts with TRAP1 (BioGRID) [PMID 27609421]; TRIM25 (IntAct/BioGRID) [PMID 30561431]; TRIM27 (BioGRID) [PMID 27609421]; TRIO (BioGRID) [PMID 27609421]; TRIP6 (BioGRID) [PMID 27609421]; TRO (IntAct/BioGRID) [PMID 30561431]; TSC22D2 (BioGRID) [PMID 27609421]; TSG101 (BioGRID) [PMID 27609421]; TSHZ1 (BioGRID) [PMID 27609421]; TUBA1C (BioGRID) [PMID 27609421]; TUBA8 (BioGRID) [PMID 27609421]; TUBB (BioGRID) [PMID 27609421]; TUBB2B (BioGRID) [PMID 27609421]; TUBB3 (BioGRID) [PMID 27609421]; TUBB4A (BioGRID) [PMID 27609421]; TUBB6 (BioGRID) [PMID 27609421]; TUFM (BioGRID) [PMID 27609421]; TXNDC12 (BioGRID) [PMID 27609421]; TXNDC17 (BioGRID) [PMID 27609421]; UBA1 (IntAct) [PMID 25260751]; UBAP1 (BioGRID) [PMID 27609421]; UBC (IntAct/BioGRID) [PMID 18212736, 19285159, 19373254, 19763089, 27916521]; UBE2N (IntAct) [PMID 25260751]; UBE2V1 (IntAct) [PMID 25260751]; UEVLD (IntAct/BioGRID) [PMID 30561431].
TNIP2 interacts with ULK3 (IntAct/BioGRID) [PMID 30561431]; UMAD1 (BioGRID) [PMID 27609421]; UPF1 (BioGRID) [PMID 27609421]; URB1 (BioGRID) [PMID 27609421]; URB1-AS1 (BioGRID) [PMID 27609421]; USP32 (BioGRID) [PMID 27609421]; USP35 (BioGRID) [PMID 26348204, 36357379]; USP54 (IntAct/BioGRID) [PMID 30561431]; USP7 (BioGRID) [PMID 25925205]; UXS1 (BioGRID) [PMID 27609421]; VCP (BioGRID) [PMID 27609421]; VIRMA (BioGRID) [PMID 27609421]; VPS28 (BioGRID) [PMID 27609421]; VPS37A (IntAct/BioGRID) [PMID 27609421, 30561431]; VPS37B (BioGRID) [PMID 27609421]; VPS37C (BioGRID) [PMID 27609421]; VPS37D (BioGRID) [PMID 27609421]; VPS4B (BioGRID) [PMID 27609421]; VWA8 (BioGRID) [PMID 27609421]; WAC (BioGRID) [PMID 27609421]; WASF1 (BioGRID) [PMID 27609421]; WASF3 (BioGRID) [PMID 27609421]; WBP11 (BioGRID) [PMID 27609421]; WBP2 (BioGRID) [PMID 27609421]; WDCP (BioGRID) [PMID 27609421].
TNIP2 interacts with WDR33 (BioGRID) [PMID 27609421]; WDR35 (BioGRID) [PMID 27609421]; WDR45B (BioGRID) [PMID 27609421]; WDR6 (BioGRID) [PMID 27609421]; WDR77 (BioGRID) [PMID 27609421]; WDR82 (BioGRID) [PMID 27609421]; WEE1 (BioGRID) [PMID 27609421]; WIPI2 (BioGRID) [PMID 27609421]; WTAP (BioGRID) [PMID 27609421]; WWP1 (BioGRID) [PMID 27609421]; WWP2 (BioGRID) [PMID 27609421]; XPO1 (BioGRID) [PMID 26673895]; XRCC5 (BioGRID) [PMID 27609421]; XRCC6 (BioGRID) [PMID 27609421]; XRN2 (BioGRID) [PMID 27609421]; YBX1 (BioGRID) [PMID 27609421]; YBX3 (BioGRID) [PMID 27609421]; YEATS2 (BioGRID) [PMID 27609421]; YLPM1 (IntAct/BioGRID) [PMID 27609421, 30561431]; YTHDC1 (BioGRID) [PMID 27609421]; YTHDF1 (IntAct/BioGRID) [PMID 27609421, 30561431]; YTHDF3 (IntAct/BioGRID) [PMID 27609421, 30561431]; YWHAE (BioGRID) [PMID 27609421]; YWHAG (BioGRID) [PMID 27609421]; ZBED3 (BioGRID) [PMID 27609421].
TNIP2 interacts with ZBED4 (BioGRID) [PMID 27609421]; ZBTB18 (BioGRID) [PMID 27609421]; ZC3H13 (BioGRID) [PMID 27609421]; ZC3H14 (BioGRID) [PMID 27609421]; ZC3H18 (BioGRID) [PMID 27609421]; ZC3H4 (BioGRID) [PMID 27609421]; ZC3H7A (BioGRID) [PMID 27609421]; ZCCHC14 (BioGRID) [PMID 27609421]; ZCCHC3 (IntAct/BioGRID) [PMID 30561431]; ZCRB1 (BioGRID) [PMID 27609421]; ZDHHC7 (BioGRID) [PMID 27609421]; ZFAND2A (BioGRID) [PMID 27609421]; ZFAND3 (BioGRID) [PMID 27609421]; ZIC5 (BioGRID) [PMID 27609421]; ZNF14 (BioGRID) [PMID 27609421]; ZNF318 (BioGRID) [PMID 27609421]; ZNF512B (BioGRID) [PMID 27609421]; ZNF598 (IntAct/BioGRID) [PMID 30561431]; ZNF638 (BioGRID) [PMID 27609421]; ZNF706 (BioGRID) [PMID 27609421]; ZNF721 (BioGRID) [PMID 27609421]; ZNF746 (BioGRID) [PMID 27609421]; ZNF77 (BioGRID) [PMID 27609421]; ZNHIT3 (BioGRID) [PMID 27609421]; ZNRD2 (IntAct/BioGRID) [PMID 28514442, 33961781].
TNIP2 is in a complex with AKAP8L (CORUM) [PMID 14743216]; CHUK (CORUM) [PMID 14743216]; COPB2 (CORUM) [PMID 14743216]; DDX3X (CORUM) [PMID 14743216]; GLG1 (CORUM) [PMID 14743216]; GTF2I (CORUM) [PMID 14743216]; IKBKG (CORUM) [PMID 14743216]; IQGAP2 (CORUM) [PMID 14743216]; KPNA3 (CORUM) [PMID 14743216]; MAP3K8 (CORUM) [PMID 14743216, 15169888]; NFKB1 (CORUM) [PMID 14743216, 15169888]; NFKB2 (CORUM) [PMID 14743216]; NFKBIA (CORUM) [PMID 14743216]; NFKBIB (CORUM) [PMID 14743216]; NFKBIE (CORUM) [PMID 14743216]; PAPOLA (CORUM) [PMID 14743216]; REL (CORUM) [PMID 14743216]; RELA (CORUM) [PMID 14743216]; RELB (CORUM) [PMID 14743216]; RPL30 (CORUM) [PMID 14743216]; RPL6 (CORUM) [PMID 14743216]; RPS13 (CORUM) [PMID 14743216]; SPAG9 (CORUM) [PMID 14743216]; TNIP1 (CORUM) [PMID 14743216].